# Mdga2

Organism: Mus musculus
Source: miEAA, miRTarBase mature

microRNAs (7):
mmu-miR-694, mmu-miR-9-5p, mmu-miR-10b-5p, mmu-miR-223-3p, mmu-miR-1199-5p, mmu-miR-10a-5p, mmu-miR-883b-5p
